Organism: Mus musculus
Source: TFLink, small- and large-scale evidence

Targets (5):
Il5, Il4, Csf2, Il2, Cd40lg

Transcription factor: Nfam1 (Nfat activating molecule with ITAM motif 1)
